# sca17

Organism: Homo sapiens
Source: Harmonizome dataset GeneRIF Biological Term Annotations
Set type: biological term
Association: gene-biological term associations from literature-supported statements describing functions of genes
Measurement: association by literature curation

Genes (10):
- ATN1 (atrophin 1)
- ATXN2 (ataxin 2)
- ATXN8OS (ATXN8 opposite strand lncRNA)
- HSPA5 (heat shock protein family A (Hsp70) member 5)
- HSPA8 (heat shock protein family A (Hsp70) member 8)
- HTT (huntingtin)
- JPH3 (junctophilin 3)
- NFYA (nuclear transcription factor Y subunit alpha)
- PARK7 (Parkinsonism associated deglycase)
- TBP (TATA-box binding protein)
